recycling endosome membrane (GO:0055038)
Caenorhabditis elegans, WormEnrichr library GO Cellular Component 2018

Set type: genes annotated to a Gene Ontology cellular component

Genes (11):
arf-6 cnt-1 rab-10 sdpn-1 maa-1 rme-1 ehbp-1 rfip-1 rab-8 scm-1 rab-35
